Organism: Sus scrofa
Source: Gene Ontology annotations
Aspect: molecular function
Evidence codes: IBA biological aspect of ancestor; IEA electronic annotation

Genes annotated directly (3):
- ERBB3 (erb-b2 receptor tyrosine kinase 3): enables, IBA; IEA
- ITGAV (integrin subunit alpha V): contributes to, IEA
- ITGB3 (integrin subunit beta 3): contributes to, IEA

GO term: neuregulin binding
Binding to a neuregulin, a member of the EGF family of growth factors.
Identifier: GO:0038132
Parent terms: is a growth factor binding
